Bartter disease
Mus musculus, Alliance of Genome Resources disease annotations

A group of disorders caused by defective salt reabsorption in the ascending LOOP OF HENLE. It is characterized by severe salt-wasting, HYPOKALEMIA; HYPERCALCIURIA; metabolic ALKALOSIS, and hyper-reninemic HYPERALDOSTERONISM without HYPERTENSION. There are several subtypes including ones due to mutations in the renal specific SODIUM-POTASSIUM-CHLORIDE SYMPORTERS.

Identifier: DOID:445
Synonyms: aldosteronism with hyperplasia of the adrenal cortex; Bartter's Disease; Bartter's syndrome; Bartters Disease; Bartters syndrome; Bartter syndrome
Parent terms: is a monogenic disease; is a syndrome; is a primary hyperaldosteronism; is a renal tubular transport disease
Child terms with annotated genes: Bartter disease type 1 (1); Bartter disease type 2 (1); Bartter disease type 3 (2); Bartter disease type 4A (1); Bartter disease type 4b (2); Bartter disease type 5 (1)
Evidence codes: IEA electronic annotation; TAS traceable author statement

Associated genes (3):
- Bsnd (barttin CLCNK type accessory beta subunit): implicated via orthology, IEA based on BSND (Hsa)
- Slc12a1 (solute carrier family 12, member 1): implicated via orthology, IEA based on SLC12A1 (Hsa)
- Clcnkb (chloride channel, voltage-sensitive Kb): implicated, TAS (Clcnkb<tm1.1Doel>) PMID:27335120

Further genes annotated to more specific terms (3):
- Clcnka (chloride channel, voltage-sensitive Ka)
- Kcnj1 (potassium inwardly-rectifying channel, subfamily J, member 1)
- Maged2 (MAGE family member D2)
